gonad morphogenesis
Caenorhabditis elegans, Gene Ontology annotations

The process in which the anatomical structures of the gonads are generated and organized. A gonad is an animal organ producing gametes, e.g. the testes or the ovary in mammals.

Identifier: GO:0035262
Parent terms: is a developmental process involved in reproduction; is a animal organ morphogenesis; part of gonad development
Aspect: biological process
Evidence codes: IEA electronic annotation; IGI genetic interaction; IMP mutant phenotype

Genes annotated directly (38):
- acin-1 (SAP domain-containing protein): involved in, IMP PMID:16354716
- ced-12 (Cell death abnormality protein 12): involved in, IMP PMID:11595183; IMP PMID:14688791
- ceh-22 (Homeobox domain-containing protein;Homeobox protein ceh-22): involved in, IMP PMID:19376107
- cogc-1 (Conserved oligomeric Golgi complex subunit 1): involved in, IMP PMID:16354716
- cogc-2 (Conserved oligomeric Golgi complex subunit 2): involved in, IMP PMID:16354716
- cogc-3 (Conserved oligomeric Golgi complex subunit 3;Conserved oligomeric Golgi complex subunit 3 C-terminal domain-containing protein): involved in, IMP PMID:16354716
- cogc-4 (Conserved oligomeric Golgi complex subunit 4): involved in, IMP PMID:16354716
- cogc-6 (Conserved oligomeric Golgi complex subunit 6): involved in, IMP PMID:16354716
- cogc-8 (Conserved oligomeric Golgi complex subunit 8): involved in, IMP PMID:16354716
- cpz-1 (Cathepsin Z-1): involved in, IMP PMID:14630920
- dcr-1 (Death-promoting deoxyribonuclease): involved in, IMP PMID:11486053
- dgn-1 (Dystroglycan 1): involved in, IMP PMID:16611689
- dsh-2 (DiSHevelled related): involved in, IMP PMID:19389360
- gale-1 (UDP-glucose 4-epimerase): involved in, IMP PMID:25298520
- git-1 (Arf-GAP domain-containing protein): involved in, IGI with max-2 PMID:19023419; IMP PMID:19023419
- gon-14 (HAT C-terminal dimerization domain-containing protein): involved in, IMP PMID:15133127
- hlh-12 (Helix-loop-helix protein hlh-12): involved in, IMP PMID:25982859
- hlh-2 (Helix-loop-helix protein hlh-2): involved in, IMP PMID:15282161; IMP PMID:19376107; IMP PMID:25982859
- iff-2 (Eukaryotic translation initiation factor 5A-2): involved in, IMP PMID:15003625
- let-2 (Collagen alpha-2(IV) chain): involved in, IGI with mig-17 PMID:19104038
- lim-7 (LIM/homeobox protein lim-7): involved in, IMP PMID:19116151
- max-2 (Serine/threonine-protein kinase max-2;non-specific serine/threonine protein kinase): involved in, IGI with pak-1 PMID:19023419; IMP PMID:19023419
- mig-17 (Metalloprotease mig-17): involved in, IGI with unc-6 PMID:10864868; IMP PMID:10864868; IGI with mig-23 PMID:14688791; IMP PMID:14688791; 4 more
- mig-23 (Nucleoside-diphosphatase mig-23): involved in, IGI with mig-17 PMID:14688791; IMP PMID:14688791
- ndc-80 (Kinetochore protein ndc-80): involved in, IMP PMID:16354716
- nhr-67 (Nuclear hormone receptor family member nhr-67): involved in, IMP PMID:19906858
- nsun-1 (26S rRNA (cytosine-C(5))-methyltransferase nsun-1): involved in, IMP PMID:33289480
- pak-1 (Serine/threonine-protein kinase pak-1): involved in, IGI with git-1, pix-1 PMID:19023419; IMP PMID:19023419
- pax-3 (Paired box protein 3 homolog): involved in, IMP PMID:26953187
- pix-1 (SH3 domain-containing protein): involved in, IGI with max-2 PMID:19023419; IMP PMID:19023419
- pop-1 (Protein pop-1): involved in, IMP PMID:19376107
- sqv-7 (UDP-sugar transporter sqv-7): involved in, IMP PMID:25298520
- src-1 (Tyrosine protein-kinase src-1): involved in, IGI with unc-5 PMID:16024786; IMP PMID:16024786
- swsn-1 (SANT domain-containing protein;SWI/SNF complex subunit SMARCC2;SWIRM-assoc_1 domain-containing protein): involved in, IMP PMID:15280233
- sys-1 (Beta-catenin homolog sys-1): involved in, IMP PMID:19376107
- unc-40 (Netrin receptor unc-40): involved in, IMP PMID:16024786
- unc-5 (Netrin receptor unc-5): involved in, IMP PMID:12435363; IMP PMID:1384987; IGI with src-1 PMID:16024786; IMP PMID:16024786
- unc-6 (Netrin unc-6): involved in, IGI with mig-17 PMID:10864868; IMP PMID:10864868; IMP PMID:16024786
